microRNA set: NONMMUG005232
Species: Mus musculus
Database: miEAA, NPInter mature

microRNAs (12):
- mmu-miR-199a-5p
- mmu-miR-199b-5p
- mmu-miR-28a-5p
- mmu-miR-423-3p
- mmu-miR-130b-3p
- mmu-miR-326-3p
- mmu-miR-411-3p
- mmu-miR-708-5p
- mmu-miR-106a-5p
- mmu-miR-151-3p
- mmu-miR-330-5p
- mmu-miR-1928
